Organism: Homo sapiens
Source: Enrichr library ChEA 2022
Set type: target genes near binding peaks of a transcription factor in ChIP experiments
Resource: https://maayanlab.cloud/chea3/

Genes (918):
ABAT, ABCC1, ABI3BP, ABTB2, ACOX3, ACSS3, ACTL7B, ACTRT1, ACVR2A, ADAM28, ADAMTS14, ADAMTS15, ADAMTS16, ADAMTSL1, ADAR, ADARB2, ADCY9, ADRA1D, ADRA2A, ADRA2C, ALCAM, ALDH1A3, ALOX15, ALOX5AP, AMY1A,
ANGPT1, ANK2, ANK3, ANKRD13A, ANKS1A, ANTXR2, ANXA10, AP1S2, AP3B1, APBA1, APBB2, APOB, APP, ARFIP1, ARGLU1, ARHGAP11B, ARHGAP15, ARHGAP26, ARID1A, ARID4B, ARID5B, ARL4C, ARL5B, ARMC3, ARRB1,
ARRDC3, ASB3, ASCC3, ASS1, ASTN2, ATAD1, ATAD2B, ATP11B, ATP8A2, ATRN, AUTS2, BAALC, BAGE, BARX2, BASP1, BBS9, BCAR3, BCAS1, BCHE, BCKDHB, BCL11A, BCOR, BLID, BMP10, BMP2,
BMP2K, BMP5, BMP7, BTBD9, BTN3A1, C6, CA10, CAB39, CABLES1, CACNA1E, CACNB2, CADM1, CADM2, CADPS, CALCR, CAMK1G, CAMK2D, CAND1, CARD11, CBFA2T3, CBLB, CBLN2, CCDC18, CCDC3, CCDC80,
CCDC83, CCNI, CCNT1, CCR6, CD28, CD55, CD9, CDCA7, CDH11, CDH12, CDH13, CDH19, CDH3, CDH4, CDH5, CDH7, CDH8, CDH9, CDK6, CDON, CDYL, CEP152, CEP350, CGA, CGN,
CHD7, CHL1, CHMP2B, CHODL, CHRNB3, CHST11, CHST8, CHST9, CHSY1, CITED2, CLASP1, CLDN23, CLEC14A, CLIP1, CLMN, CNBD1, COG2, COL21A1, COL22A1, COL25A1, COL28A1, COLQ, COPS8, COX10, COX7A2L,
COXFA4, CPA5, CPD, CRBN, CREG2, CRISP1, CRTAM, CRX, CRYBA4, CSMD3, CSRP3, CST11, CSTF2T, CTAGE1, CTLA4, CTNNA3, CTNNBL1, CTR9, CTTNBP2NL, CXCR4, CYLC2, DAB1, DAB2IP, DACT1, DAPK1,
DCLK1, DDHD1, DDIT4L, DDX1, DGKB, DHFR, DIAPH3, DIS3L, DKK2, DLG5, DMRT2, DMRTA2, DNM3, DOCK10, DOCK5, DOCK8, DOK5, DPH5, DPP10, DPP6, DPY19L2, DPYD, DRC9, DRD1, DSEL,
DST, DUSP22, DYNC1LI2, DYRK2, EBF1, EDAR, EDEM1, EDNRB, EEA1, EEF2K, EFNA5, EFNB2, EHHADH, ELAVL2, ELMO1, ENAH, ENC1, ENOX1, ENPEP, EPAS1, EPC1, EPHA4, EPHA7, EPHB2, ERBB4,
ERC2, ERICH1, ERRFI1, ETS1, ETV5, EXO1, EYA1, EYA2, EYA4, F12, FAM107A, FAM110B, FAM124B, FAM163A, FAM170A, FAM20A, FAM47B, FAM81A, FAM89A, FAR2, FAT4, FBXL7, FBXO31, FBXO42, FCRLB,
FDX1, FGF10, FGF8, FGFR2, FGFR4, FGGY, FHL2, FIGLA, FIGN, FLNB, FLRT2, FLVCR2, FMN1, FNBP1, FOXA2, FOXD1, FOXF1, FOXG1, FOXL1, FOXN2, FOXO1, FRG1, FRMD4A, FRY, FSCB,
FST, FYN, FZD8, G3BP1, GABRG3, GADD45A, GADD45G, GADL1, GALC, GALNT13, GALR1, GAS1, GBE1, GBF1, GCOM1, GDAP1L1, GDF10, GFRAL, GK, GK2, GLB1L2, GMPR, GNAI1, GNAL, GNRHR,
GOLGA7, GOT2, GP6, GPHN, GPR107, GPR135, GPR137B, GPR61, GPR63, GPRC5A, GRIA3, GRID2, GRIFIN, GRIK2, GRIN2B, GRIP1, GRM3, GRTP1, GTF3A, GUCA1A, GUCY1A2, HAO2, HAS2, HCK, HDAC5,
HDAC9, HEBP2, HECA, HIVEP1, HLX, HMCN1, HMGA2, HPSE2, HS1BP3, HS3ST3B1, HSBP1, HSD17B7, HSD3B1, HSF2BP, HSPG2, HTATIP2, HTR1E, ICOS, IFI16, IFNG, IGF1R, IGFBP4, IGFBPL1, IL17RD, IL20RB,
IL4R, IMMP2L, IMPG1, IMPG2, INPP4B, INPP5A, INTU, INVS, IQCH, IRAK1BP1, IRAK3, IRF8, IRS1, IRX1, ITGA10, ITGB1, ITGB8, ITGBL1, ITPKB, ITPR1, ITSN2, JAKMIP1, JAKMIP2, KANK2, KBTBD8,
KCNA4, KCNB2, KCNC2, KCND3, KCNH7, KCNIP4, KCNMA1, KCNMB2, KCNRG, KCTD2, KDR, KHDRBS3, KIAA1217, KIF13A, KIF26B, KIF2B, KIRREL3, KLF4, KLF7, KLHL1, KLHL13, KLRG1, KSR2, LAMC1, LAPTM4B,
LDLR, LDLRAD3, LIMCH1, LIMD1, LIPC, LMO1, LMO3, LMO4, LNX1, LOXL1, LRCH1, LRFN5, LRIG3, LRP1B, LRRC3B, LRRC4C, LRRC61, LRRFIP1, LRRFIP2, LRRN2, LRRTM3, LUZP2, LYN, LYPLAL1, MAB21L1,
MAD2L1, MAF, MAGEB18, MAGEB6, MAGEC3, MAGI1, MAGI2, MAK16, MAML3, MAOA, MAP1B, MAP2K5, MAP2K6, MAP3K2, MAP3K7, MAP3K8, MARCKS, MATN2, MBTPS2, MCC, MCTP2, MDGA2, MED13L, MED27, MEGF10,
MEIS1, MEOX1, MEOX2, MET, MEX3B, MFHAS1, MID1IP1, MME, MMP3, MN1, MOGAT1, MPDZ, MPP2, MPPED2, MRPL13, MRPS33, MRTO4, MSI2, MSRB2, MSX2, MTHFSD, MTIF3, MTMR7, MXRA5, MYCN,
MYF6, MYO16, MYO18B, MYO3B, MYOD1, N4BP1, NAALADL2, NANOS1, NAV1, NAV2, NAV3, NCK1, NCOR2, NDFIP2, NEBL, NEDD1, NEDD4L, NEK7, NELL1, NETO1, NEURL2, NFATC4, NFE2L3, NFIA, NFIB,
NFKBIZ, NHEJ1, NHLH1, NHS, NINJ2, NLGN1, NLGN4X, NLRP1, NMBR, NOG, NOSIP, NOSTRIN, NPTX2, NR2F1, NR2F2, NR4A2, NR5A2, NRG1, NRK, NRP2, NSMCE4A, NSUN3, NT5C2, NTF3, NTSR1,
NUDT12, NUP160, NUP210, NUP35, NXPH1, ODF4, OLIG1, OPCML, OPRM1, OR10W1, OR1C1, OR5K2, OSBPL2, OSTN, OTP, OTUD7A, P2RX6, P2RY1, PACRG, PALMD, PARD3, PARD3B, PARN, PBK, PCDH10,
PCDH15, PCDH17, PCDH20, PCDH7, PCDHB14, PCGF5, PCSK2, PCSK6, PDCD6IP, PDE10A, PDE1A, PDE3A, PDE4D, PDE4DIP, PDE5A, PDGFC, PDZRN3, PELO, PEMT, PEX5L, PFN2, PICALM, PID1, PIK3R1, PIM1,
PIPOX, PITPNM3, PITX2, PIWIL4, PKD1L2, PKHD1, PKN2, PKP1, PKP4, PLAT, PLCL1, PLCXD2, PLD5, PLK2, PLXDC1, PLXDC2, PLXNA2, PODXL, POFUT3, POMT2, PON1, POT1, POU1F1, POU3F1, POU3F3,
POU4F1, PPARA, PPARG, PPARGC1A, PPCDC, PPFIA2, PPHLN1, PPM1H, PPP1R16B, PPP1R3B, PPP1R9A, PRDM12, PREX1, PRICKLE2, PRIM2, PRKAG2, PRKCA, PRKCE, PRKG1, PRKX, PROX1, PRR5, PRRX1, PRSS23, PRUNE2,
PSD4, PSMB7, PSMD1, PSME4, PSMG3, PTCD2, PTGFRN, PTGIS, PTHLH, PTPRD, PTPRR, PTPRT, PTS, PXDN, PXDNL, QKI, QSOX1, RAB30, RAB38, RAB3IP, RAD18, RALYL, RAPGEF1, RASA1, RASA3,
RASAL2, RASSF4, RBMS3, RBP2, RCHY1, RCSD1, RDX, RELN, REPS1, RERGL, REV1, RGMA, RGMB, RGS21, RGS3, RGS9, RHBDD1, RHOBTB1, RNF112, RNF144A, RNF150, RNF213, RNF216, RNF220, ROBO1,
ROBO2, RORA, RPL10L, RPRM, RPS12, RPS6KA3, RRAGC, RSU1, RTP4, RUFY2, RUNX1, RUNX1T1, RUNX2, RXFP2, RXRG, RYR3, SASH1, SATB2, SAXO6, SCARA5, SCARB1, SCFD2, SCG2, SCIN, SDC3,
SEC24D, SEL1L, SEMA3C, SEMA3D, SEMA6A, SEPSECS, SETBP1, SETD7, SGMS1, SGPP2, SGTA, SH3GLB1, SH3PXD2B, SHB, SHCBP1, SHROOM4, SIPA1L1, SLC10A2, SLC10A7, SLC16A10, SLC16A2, SLC24A3, SLC25A26, SLC25A28, SLC26A7,
SLC27A2, SLC27A6, SLC35B3, SLC35F1, SLC38A1, SLC38A11, SLC38A9, SLC45A1, SLC46A3, SLC4A10, SLC6A15, SLC7A7, SLCO4C1, SLITRK5, SMARCA2, SMC3, SNN, SNTG1, SNX18, SORCS1, SOX14, SOX5, SOX6, SP8, SPAG17,
SPAG6, SPANXN2, SPCS3, SPHKAP, SPINT2, SPN, SPP2, SPRED2, SPRR2B, SPRY1, SS18, SSH2, SSTR1, ST6GAL2, ST8SIA1, STAG1, STARD13, STC2, STIM2, STK24, STK32A, STK32B, STX11, STX16, STXBP6,
SUCLG2, SUDS3, SULF1, SULF2, SUMF1, SUPT3H, SVIL, SYDE2, SYN3, SYT2, SYT7, TAF8, TANK, TBC1D19, TBC1D22A, TBC1D23, TBC1D2B, TBCD, TBL1XR1, TCERG1L, TCF7L2, TCHH, TEKT3, TES, TEX13A,
TFCP2, TGFB2, TGFBR3, TGIF1, THBS2, THG1L, THSD4, THSD7A, TLE1, TLE3, TLE6, TLN2, TLR4, TLX3, TMC1, TMC3, TMCO4, TMEFF2, TMEM123, TMEM131, TMEM132D, TMEM18, TMEM61, TMEM74, TMTC1,
TNFAIP3, TNFSF15, TNRC18, TNS3, TOE1, TOM1, TOM1L1, TOMM7, TOX, TOX2, TOX3, TPK1, TRAK2, TRAM2, TREM2, TRIM33, TRIML1, TRIO, TRPC4, TRPM3, TSC22D2, TSHZ3, TSPAN16, TTN, TXNIP,
UACA, UBC, UBE2E2, UBE2G2, UBL7, UGT2A2, UNC5D, UQCRFS1, USP12, USP29, USP3, VAPA, VASH2, VAV3, VAX1, VCAM1, VEGFC, VGLL3, VLDLR, VRK2, VTCN1, WDR1, WDR31, WDR44, WDR70,
WEE1, WNT5B, WSB1, WSCD1, WWOX, XCL2, XRCC4, XRN1, ZBTB20, ZC3H15, ZC3H8, ZCCHC7, ZDHHC14, ZEB1, ZEB2, ZFHX4, ZFPM2, ZHX2, ZIC1, ZMIZ1, ZMYND8, ZNF107, ZNF217, ZNF331, ZNF334,
ZNF365, ZNF385D, ZNF462, ZNF483, ZNF512, ZNF536, ZNF555, ZNF568, ZNF57, ZNF608, ZNF648, ZNF703, ZNF704, ZNF75D, ZNF804A, ZNF835, ZPLD1, ZSWIM2

Gene list: PAX3-FKHR 20663909 ChIP-Seq RHABDOMYOSARCOMA Human
Study: PMID:20663909
